nontruncating
Homo sapiens, Harmonizome dataset GeneRIF Biological Term Annotations

Set type: biological term
Association: gene-biological term associations from literature-supported statements describing functions of genes
Measurement: association by literature curation

Genes (8):
- APOB (apolipoprotein B)
- COL4A5 (collagen type IV alpha 5 chain)
- GJB2 (gap junction protein beta 2)
- KCNQ4 (potassium voltage-gated channel subfamily Q member 4)
- MITF (melanocyte inducing transcription factor)
- NF1 (neurofibromin 1)
- SCN1A (sodium voltage-gated channel alpha subunit 1)
- SHH (sonic hedgehog signaling molecule)
